GO term: response to alcohol
Species: Caenorhabditis elegans
Database: Gene Ontology annotations
Description: Any process that results in a change in state or activity of a cell or an organism (in terms of movement, secretion, enzyme production, gene expression, etc.) as a result of an alcohol stimulus.
Identifier: GO:0097305
Parent terms: is a response to oxygen-containing compound
Child terms with annotated genes: response to ethanol (7)
Aspect: biological process
Evidence codes: IMP mutant phenotype

Genes annotated directly (1):
- egl-4 (cGMP-dependent protein kinase;cGMP-dependent protein kinase egl-4): involved in, IMP (has input benzaldehyde) PMID:26434723

Further genes annotated to more specific terms (7):
seb-3 unc-79 slo-1 odr-8 jmjc-1 npr-1 crt-1
